# chronological lifespan: decreased (sirolimus)

Organism: Saccharomyces cerevisiae S288C
Source: Saccharomyces Genome Database phenotype annotations

Genes whose perturbation gives this phenotype (2):
- TOR2 (phosphatidylinositol kinase-related protein kinase TOR2): unspecified, classical genetics, loss of the lifespan extension effect from rapamycin treatment PMID:39241621
- SPE1 (ornithine decarboxylase SPE1): null, classical genetics, rapamycin (starvation)-mediated chronological lifespan extension is decreased in the null mutant; fu PMID:39117797

Parent terms: is a chronological lifespan: decreased
